Gene list: NRBP1 human kinase ARCHS4 coexpression
Species: Homo sapiens
Database: Enrichr library ARCHS4 Kinases Coexp
Set type: genes whose expression correlates most with the named gene across public RNA-seq samples
Resource: http://amp.pharm.mssm.edu/archs4

Genes (299):
TSKS, C16orf78, RP11-91K8.4, ACSBG2, TMEM191A, RP11-266L9.3, TMCO5B, GTF2IP5, SPANXN1, GTF2IP20, DUSP21, SEPTIN4, RP11-613H2.1, CTAGE1, P4HA2, DCAF1, AXDND1, PRSS58, RP11-566K19.5, SPPL2C, GOLGA6C, GTSF1L, CABS1, KIF2B, GRINA,
SLFNL1, ZMYND15, PHOX2A, ANKRD53, TCP11, TNP1, ACTRT2, AP2A1, GOLGA8K, RP11-160C18.2, RP11-384K6.6, RNF133, PRM1, FBXW5, HSFY2, TMEM63B, RP5-860F19.8, DNAJB8, FNDC8, SMCP, TEX55, LRRC37A6P, SPATA31F2P, CBY2, SPEM1,
RP11-526D8.7, TPD52L2, BPIFA3, SPATA32, VN1R32P, AC018638.1, ODF1, FAM238B, ZNF513, TBC1D26, OR11K1P, RNF151, TBC1D3F, LRRC37A12P, U51561.1, AKAP4, ELOA2, EIF4G1, PTK7, ARF1, OR2H1, WDR1, GOLGA6L5P, KIF26A, TMEM31,
RP11-24M17.5, C20orf141, C10orf62, SPATA31C1, CH507-42P11.2, RP11-527L4.9, FBXO39, MS4A6E, SMKR1, TRIM17, RP11-404K5.2, PCSK4, TMEM191B, GOLGA8H, CD163L1, RAB11FIP5, RP13-254B10.1, SEC61A1, RP11-360D2.1, HMGB4, ACKR5, AC004987.9, RAD21L1, TSSK6, GOLGA6L10,
PCYT2, STPG3, RP11-294C11.11, SPATA31A5, AC130709.1, RP11-104H15.12, SPATA31A1, C3orf22, C11orf42, DNAJC4, RP11-100G15.12, PRM2, PRM3, CARM1, HYOU1, TPPP2, RHOC, GOLGA6L3P, LRRC74A, RP11-578F21.4, SPATA31D4, TBC1D3P1, TMCO5A, CFAP144P1, RP11-244K5.6,
ADAM6, SPATA31D1, RGS22, AKAP3, SPATA31F1, H1-7, TBC1D3G, SPATA12, LMNTD2, RP11-486O13.5, PRNT, HOMER2P1, CAPZA3, CCDC63, CIMAP1D, FAM153A, HSFY1P1, CTD-2008P7.6, CLPTM1, GOLGA8O, DRICH1, ZDHHC19, AL121578.7, UBAP2L, RP11-798K23.3,
GOLGA6D, SLC9A1, TBC1D28, TNP2, HLA-F, UBQLNL, RP11-249L12.1, MS4A14, PRSS37, SORBS3, NSUN4, PRR30, TXNDC2, GARIN4, ACTL7B, GARIN2, TBATA, TRIM42, SPZ1, PHF7, FAM187B, GGN, CTNS, GOLGA2P6, RP11-1379J22.7,
GARIN6, HOMER2P2, RP11-848G14.5, RNF148, UBE2U, AKAP1, CCDC196, SUMO1P1, UBQLN3, GOLGA8T, AGAP13P, C16orf82, SPEM2, SLC6A10P, TSSK3, TBC1D3, CCDC188, SPATA31C2, C22orf46P, LOXHD1, EIF4H, RANGAP1, ANKRD30BP3, RP11-402G3.5, SRRM5,
ACTL7A, ETNK2, RGPD3, HSPA1L, COX8C, CST13P, OR7E101P, SPATA20, NECTIN2, RNASE11, MROH5, C21orf140, HSFY1, TBC1D3P2, EIF4BP8, SPATA31D5P, TTLL8, CLK2P1, SPATA31H1, TSSK2, RP11-114H24.2, SPATA3, P4HB, KRT33A, CCDC185,
MARCHF10, SPATA31D3, TBC1D3H, CALR3, SPATC1, SOX30, SPACA4, PRPH, TEX44, GARIN5B, IQCF4P, TEX56P, C20orf173, UBL4B, GARIN3, LRTM3, TMEM191C, GARIN1A, FSCB, RP11-457D20.2, PIRT, GTF2IP12, LELP1, CRISP2, RP11-632K20.6,
CLPB, SPATA31A3, ST6GALNAC2, PLCZ1, GOLGA6L2, C2orf78, TP53TG5, NPIPB6, GOLGA6L22, C10orf120, CTA-246H3.8, GOLGA8F, TSSK1B, PGK2, TPD52L3, EVX2, POTED, ARHGDIA, CPAP, CCDC9, SPANXN5, BOD1L2, TRMT5, H1-9P, NT5DC4,
GOLGA8G, RP11-727F15.14, GIGYF2, RP11-403F21.4, RP11-483E23.2, GARIN1B, VCP, TBC1D3D, PPP1R2C, SPATA31E1, TESK1, LRRC37A11P, TEKT5, TBC1D3B, TEX38, CTB-134H23.2, SPANXN2, GOLGA6B, OXCT2, CCDC54, RP11-98J23.1, AC005077.14, GOLGA6L7, RIC8A
